Relations of Homo sapiens LAMA1 in MSigDB transcription factor motif sets, through Pathway Commons

LAMA1 has its expression controlled by MAZ; REL; RELA; SOX9; SP3; STAT5A; STAT5B.